GO term: miRNA transcription
Species: Bos taurus
Database: Gene Ontology annotations
Description: The cellular synthesis of microRNA (miRNA) transcripts. MicroRNA genes are synthesized as primary (pri) miRNA transcripts and subsequently processed to produce the ~22nt miRNAs that function in gene regulation.
Identifier: GO:0061614
Synonyms: microRNA gene transcription; miRNA gene transcription; pri-miRNA transcription by RNA polymerase II; pri-miRNA transcription from RNA polymerase II promoter; primary miRNA gene transcription
Parent terms: is a DNA-templated transcription; is a miRNA metabolic process
Aspect: biological process
Evidence codes: IEA electronic annotation

Genes annotated directly (1):
- DDX17 (DEAD-box helicase 17): involved in, IEA
